Organism: Mus musculus
Source: TransmiR v3, ChIP-seq

Level 1: binding at a predicted promoter (76):
- mmu-mir-5627
- mmu-mir-17
- mmu-mir-8105
- mmu-mir-1945
- mmu-mir-19b-1
- mmu-mir-5103
- mmu-mir-20a
- mmu-mir-6236
- mmu-mir-21a
- mmu-mir-138-2
- mmu-mir-93
- mmu-mir-688
- mmu-mir-135a-1
- mmu-mir-5615-1
- mmu-mir-1956
- mmu-mir-26b
- mmu-mir-6347
- mmu-mir-18a
- mmu-mir-12188
- mmu-mir-6374
- mmu-mir-12193
- mmu-mir-1970b
- mmu-mir-7214
- mmu-mir-6390
- mmu-mir-125b-1
- mmu-mir-106b
- mmu-mir-5104b
- mmu-mir-12192
- mmu-mir-695
- mmu-mir-5113
- mmu-mir-1946b
- mmu-mir-598
- mmu-mir-5136
- mmu-mir-12197
- mmu-let-7a-2
- mmu-mir-219a-1
- mmu-mir-29c
- mmu-mir-484
- mmu-mir-126a
- mmu-mir-6370
- mmu-mir-12191
- mmu-mir-5106
- mmu-mir-5620
- mmu-mir-12185
- mmu-mir-25
- mmu-mir-3057
- mmu-mir-8109
- mmu-mir-8091
- mmu-mir-7012
- mmu-mir-101c
- mmu-mir-6238
- mmu-mir-342
- mmu-mir-21c
- mmu-mir-100
- mmu-mir-12180
- mmu-mir-92a-1
- mmu-mir-7055
- mmu-mir-1933
- mmu-mir-19a
- mmu-mir-1970c
- mmu-mir-12202
- mmu-mir-5119
- mmu-mir-7658
- mmu-mir-8107
- mmu-mir-12206
- mmu-mir-7065
- mmu-mir-7655
- mmu-mir-6956
- mmu-mir-7088
- mmu-mir-6943
- mmu-mir-7666
- mmu-mir-135b
- mmu-mir-497b
- mmu-mir-29b-2
- mmu-mir-701
- mmu-mir-8111

Level 2: binding at a promoter supported by high-throughput data (245):
mmu-mir-339, mmu-mir-7033, mmu-mir-5623, mmu-mir-6925, mmu-mir-5133, mmu-mir-3535, mmu-mir-6967-1, mmu-mir-6966, mmu-mir-2861, mmu-mir-7075, mmu-mir-697, mmu-mir-5121, mmu-mir-30a, mmu-mir-7219, mmu-mir-6992, mmu-mir-6994, mmu-mir-7028, mmu-mir-7073, mmu-mir-7021, mmu-mir-3068, mmu-mir-7672, mmu-mir-33, mmu-mir-7661, mmu-let-7c-2, mmu-mir-30e,
mmu-mir-3058, mmu-mir-8112, mmu-mir-6928, mmu-mir-1967, mmu-mir-3473e, mmu-mir-301a, mmu-mir-148b, mmu-mir-6967-2, mmu-mir-7663, mmu-mir-7682, mmu-mir-6937, mmu-mir-8094, mmu-mir-7015, mmu-mir-7648, mmu-mir-1893, mmu-mir-6911, mmu-mir-101a, mmu-mir-7079, mmu-mir-1894, mmu-mir-7013, mmu-mir-140, mmu-mir-1843a, mmu-mir-6955, mmu-mir-30d, mmu-mir-7116,
mmu-mir-721, mmu-let-7d, mmu-mir-744, mmu-mir-8097, mmu-mir-6952, mmu-mir-7037, mmu-mir-7651, mmu-mir-30c-1, mmu-mir-8100, mmu-mir-26a-2, mmu-mir-6951, mmu-mir-7061, mmu-mir-6900, mmu-mir-707, mmu-mir-345, mmu-mir-6402, mmu-mir-7084, mmu-mir-7081, mmu-mir-1934, mmu-mir-9769, mmu-mir-3061, mmu-mir-546, mmu-mir-1957a, mmu-mir-678, mmu-mir-5710,
mmu-mir-5625, mmu-mir-7647, mmu-mir-6965, mmu-mir-686, mmu-mir-5616, mmu-mir-7070, mmu-mir-423, mmu-mir-706, mmu-mir-687, mmu-mir-7034, mmu-mir-7024, mmu-mir-7060, mmu-mir-5621, mmu-let-7b, mmu-mir-340, mmu-mir-6335, mmu-mir-693, mmu-mir-6933, mmu-mir-6541, mmu-mir-6913, mmu-mir-1892, mmu-mir-326, mmu-mir-3960, mmu-mir-6931, mmu-mir-719,
mmu-mir-7654, mmu-mir-6935, mmu-mir-7066, mmu-mir-7067, mmu-mir-3077, mmu-mir-7008, mmu-mir-7041, mmu-mir-7657, mmu-mir-6976, mmu-mir-22, mmu-mir-7659, mmu-mir-343, mmu-mir-6912, mmu-let-7g, mmu-mir-1982, mmu-mir-6998, mmu-mir-8098, mmu-mir-6997, mmu-mir-6988, mmu-mir-6945, mmu-mir-6958, mmu-mir-7667, mmu-mir-3087, mmu-mir-5617, mmu-let-7i,
mmu-mir-3059, mmu-mir-6905, mmu-mir-6899, mmu-mir-6962, mmu-mir-7082, mmu-mir-7069, mmu-mir-6959, mmu-mir-5114, mmu-mir-3088, mmu-mir-7026, mmu-mir-8101, mmu-mir-7090, mmu-mir-7002, mmu-mir-7227, mmu-mir-1898, mmu-mir-6920, mmu-mir-1929, mmu-mir-6968, mmu-mir-877, mmu-mir-6942, mmu-mir-466q, mmu-mir-3569, mmu-mir-7063, mmu-mir-6399, mmu-mir-6898,
mmu-mir-8106, mmu-mir-7674, mmu-mir-7238, mmu-let-7f-1, mmu-mir-7237, mmu-mir-6979, mmu-mir-6371, mmu-mir-7669, mmu-mir-3064, mmu-mir-320, mmu-mir-8092, mmu-mir-6914, mmu-mir-8093, mmu-mir-6418, mmu-mir-7578, mmu-mir-7027, mmu-mir-1938, mmu-mir-7030, mmu-mir-3060, mmu-mir-1191a, mmu-mir-1960, mmu-mir-6907, mmu-mir-7665, mmu-mir-7675, mmu-mir-186,
mmu-mir-6915, mmu-mir-30c-2, mmu-mir-7a-1, mmu-mir-1955, mmu-mir-3473g, mmu-mir-7020, mmu-mir-3084-1, mmu-mir-103-2, mmu-mir-6359, mmu-mir-7042, mmu-mir-1291, mmu-mir-760, mmu-mir-101b, mmu-mir-6986, mmu-mir-153, mmu-mir-32, mmu-mir-7016, mmu-mir-6902, mmu-mir-6987, mmu-mir-664, mmu-mir-3066, mmu-mir-692-1, mmu-mir-3094, mmu-mir-6910, mmu-mir-7068,
mmu-mir-3084-2, mmu-mir-1843b, mmu-mir-5122, mmu-mir-7036b, mmu-mir-3618, mmu-mir-103-1, mmu-let-7a-1, mmu-mir-8102, mmu-mir-1930, mmu-mir-5128, mmu-mir-7652, mmu-mir-350, mmu-mir-7039, mmu-mir-3572, mmu-mir-1249, mmu-mir-5134, mmu-mir-7243, mmu-mir-5125, mmu-mir-1966, mmu-mir-6904, mmu-mir-130a, mmu-mir-7650, mmu-mir-1306, mmu-mir-219c, mmu-mir-6993,
mmu-mir-6345, mmu-mir-7006, mmu-mir-149, mmu-mir-491, mmu-mir-7117, mmu-mir-3101, mmu-mir-6938, mmu-mir-5619, mmu-mir-128-1, mmu-mir-151, mmu-mir-207, mmu-mir-6984, mmu-mir-6975, mmu-mir-8114, mmu-mir-7224, mmu-mir-5131, mmu-mir-28c, mmu-mir-1958, mmu-mir-1839, mmu-mir-704

Transcription factor: Tbr1 (T-box brain transcription factor 1)
